Factor: GRHL2 (grainyhead like transcription factor 2)
Organism: Homo sapiens
Source: GTRD 20.06 (part 5 of 5)
Method: at least one ChIP-seq meta-cluster of the factor in the promoter, -1000 to +100 bp from the transcription start site

Bound genes, continued:
RIF1 SLC9A1 RPS6KL1 C9orf72 NDRG4 ENSG00000233971 RELL1 PCDHB8 MYO1C AL583722.2 TNKS2-DT ADD1 NUDT19 AKAP19 KAZALD1 SYTL1 PHF20 VTRNA1-1 SLBP SLC4A8-AS1 APEX2 DHX58 GMPPB TUBGCP3 PDE4A
DNER PRAMENP HRAS DNAJB11 STX4 SLC35F2 GAL3ST2 SUN3 DRG2 ADPRH CHFR GPRC5A H2BC21 TPD52L1 KMT2C SNHG16 TBL1X ENSG00000280032 NTPCR MAGOHB RPSAP54 MACIR HNRNPA3 EIF4E2 CNPY4
HACL2 PCAT7 AC004839.2 TMEM258 RPL26 MAPK8 AGO3 FAXC LTN1 ALKBH3-AS1 TRPC4AP SS18 GOLIM4 MTA1 RASSF5 PGAP2 PPM1J RRAS2 PDCL3 CFAP77 MIR1915HG DDX47 MED15P9 TCAF1 H2AC20
SRR BLTP2 ATP1B3 MAGI1 ABHD13 TMEM18-DT RN7SL2 EI24 PNLIPRP3 WARS2 GAS6 ATP13A3 UTS2B ENSG00000273184 TFIP11 ENSG00000243993 ETS1-AS1 KRT7 ENSG00000251161 SURF2 ZSCAN2 GTF3C1 MAML2 ENSG00000233124 OAZ3
LOC101927702 AK5 LINC02593 CD151 DCK AC116035.1 SRP54 BORCS7 TMEM62 CKB ATP5PF SDSL ENSG00000279005 DNAJB6 ENSG00000213003 CXXC5-AS1 OSCAR TMPRSS13 LINC02550 LDHB SNORD55 PPP2CB AC079760.1 FAM229A E2F4
TMEM147-AS1 DNAJC24 SLC25A28 LRRC8E HABP2 PSD2-AS1 AC020765.2 BACC1 AL139288.1 FLII CHMP4A AC099329.2 HOXA9 ENSG00000279362 RNU6ATAC32P LOC93429 NMRAL1 AC087164.1 SLC35F5 WAPL EMC3 CNPPD1 ENSG00000259843 CITED1 DDIT3
RNF215 KIAA0232 SPAM1 PCBP3 ENSG00000271119 ZMIZ1-AS1 CDKN1A RN7SK ZNF559-ZNF177 ENSG00000273674 CBLL1-AS1 ZNRF3-AS1 ZBED8L AC053503.5 AL158847.1 SF1 LOC100420899 SP140L PCDH19 AP005137.2 UBE2N ENSG00000198948 AC147651.3 ILF3-DT CHML
ENSG00000277468 LOC105375635 TERF2 RN7SL68P EXTL2 PABPN1 JAK3 ZEB2-AS1 LINC00921 MIR378J SPATS2L SNX3 SAMD9 VGLL1 PRR14L RGS14 ENSG00000258790 CENPB NANS TPM3 VPS36 ENSG00000279106 UFSP1 LINC01843 ENSG00000231011
ENSG00000262001 ABCB6 LASP1 CEP68 SNORA24 MIR17HG MRPL20-AS1 UGT1A6 PPP3CB-AS1 ENSG00000254333 PTBP3 AC074050.3 GTPBP3 LINC01972 GATD1 ENSG00000260342 CDH26 ZDHHC24 H2AC17 ENSG00000226944 LOC107986337 CCDC146 SNX5 CLASP2 DENND5A
FAM174B ENSG00000268997 RSPRY1 AFG2B STK17B FRYL AC090398.1 MYB TRAIP GET4 TYRO3 AL646090.1 AL022157.1 PRKCZ-AS1 RNA5SP333 ELF3 GATA4 SMAD5 SACK1G ZFAND2A-DT STX17 RNMT PATZ1 LINC03015 BCAS3
KIAA0586 MFN1 REPIN1 ENSG00000243491 CZIB TIPARP LOC124902629 LIAT1 MRPL30 MIR4505 FAM181A-AS1 DCTN3 SYNM SPNS1 IP6K2 HCFC2 CDRT15P3 BANP TBL1XR1 SRRM2-AS1 ENSG00000234800 TTC7A LOC101928893 ENSG00000259053 ENSG00000174840
MIR4710 ENSG00000277986 LINC02408 PRKAG2-AS2 CDK7 BORCS8 COX10 AKAP6 FEM1B SH2B1 DET1 UBE2B CDK2 LOC730338 ELN NSUN7 ENSG00000256030 CDYL2 MT1F GNG5 USP2 SIPA1L3 UAP1 ESYT2 ZNF391
COL16A1 PLEKHA6 POLR3GL KIF11 FAM107B CDH8-AS1 MATCAP1 PCYOX1 SQLE-DT SERPINA2 KRT8P12 C22orf39 RNVU1-27 BLVRA SOX2 DPH6-DT PDE9A GATAD2A RRS1-DT ZNF516 RNU6-993P MPHOSPH10 TNFSF15 GTF2A1 RORA-AS1
TMEM186 ZNF654 ACY1 OTUD5 LLPH-DT MOCS3 ENSG00000224647 ENSG00000234636 ALOX5AP ONECUT1 LOC730098 ENSG00000277112 INTS5 STX3 SPRY1 DIAPH1 HNRNPH1 ENSG00000227468 SLC25A39 LYSMD3 JAK1 RPL32P3 ENSG00000271784 AC010273.2 OTUD6B-AS1
TMEM156 CNOT12 MIIP ERN1 ENSG00000273272 UHRF2 IPMK LARP4B PSMB1 SENP8 PPP1R12C COPS5 AL513211.1 TPI1P2 ZDHHC5 ZBED5 RNU6-316P TRAF7 GLOD4 C9orf78 LRIF1 NDUFA6-DT NFE2L1-DT HERC1 EBPL
DYNC2I2 JRKL RLN1 PGLS FBXW8 TBX2 ADAMTSL4 TAF11 FHDC1 ZNF292 ENSG00000273049 PHYH SRSF4 HDAC11 LOC105372705 ZNF750 TRIM33 ZNF277 TPPP ZSCAN5A-AS1 AC013356.2 NUCB2 CCNG1 TMEM40 CEBPG
IFI44L ENSG00000267422 DENND2D AF038458.2 SMAD3-AS1 SEMA5B AC121761.2 FDPS ENSG00000227036 ENSG00000265946 BICD1-AS1 ZBTB1 CDCA4P1 PSIP1 LINC01275 SERPINA5 MAP4K1-AS1 MIR3646 ST7-OT4 SDF2 ZNF420 AKNA CNOT11 RNF14 ATP6V1G3
ENSG00000205622 SHPK RNU6-263P TSC1 TMEM200B GBA1LP ENSG00000270982 VPS26B CLIC4 ENSG00000250815 LSR PPP4R3B-DT RNU6-616P EPPK1 ENSG00000259068 AC004156.1 KCNJ13 TFAP2C ENSG00000226314 PURA PCDHGA9 RNU2-19P CCDC194 MUCL1 CIC
TBC1D10A SYT8 CCDC112 STMN1 TUT1 FARP2 RANBP3L GPSM3 TRIM37 MANSC1 TSHR ZNF621 ENSG00000278868 GINS1 POMGNT2 MUC20 ENSG00000271099 ZNF561-AS1 CREB5 SLC4A3 FOSB MIF RPUSD3 LINC03009 DDX3Y
AC002470.1 SEC24A GNA11 IL17C CENPC CCNC ZNF251 GCDH PPP6R2 ENSG00000244541 AC010223.1 IL36RN ACTR2 ENSG00000248978 AC092718.4 ELOVL1 RNU6-724P AC020910.5 CTSS MMAB UBAC1 PRSS51 LINC00494 TOP1MT ABCA4
AL451137.2 RPH3AL CSTF2 SCMH1-DT FOXRED1 HTT-AS BCDIN3D-AS1 EML2-AS1 ZNF570 ZFAND6 SYN1 ENSG00000256632 PAK5 ENSG00000213126 NENFP3 AC009271.1 SAA2 UFC1 ENSG00000249590 PCNT SEC13 LMBRD2 CDKL3 HP1BP3 TNFRSF21
SNAPC5 ENTPD4 MAGED2 AC091271.1 CWF19L1 ENSG00000266501 AL035420.3 AC009163.7 LINC02159 NTF4 LINC02372 TDP2 ENSG00000280311 NCSTN MET MIPEP P2RX7 VWA7 TMA16 MIR3180-5 LINC00910 RPSAP73 LENG8-AS1 AC114271.1 DDX17
DAB2IP SEC31A TIGD4 DEPDC5 PPP3R1 UST VPS37B SLC41A2 ENSG00000214900 SMARCE1 AP000254.2 VTN HSPA5 ATP6V1G2 SLC16A14 THRSP AC010913.1 LINC02614 AC008758.2 NGDN LOC124905119 WDR11 OR7E154P ENSG00000224713 SNHG31
F2 ALDH4A1 AL590133.1 RAB3IL1 COPB2-DT GNAT2 ZNF726 CCND2 CMAS ENSG00000267047 GOLGA4-AS1 NDST1 AP001412.1 ELK2AP IGFLR1 AAR2 RNVU1-34 RNU6-1328P WBP4 SGCE IGLV5-37 SIAH2 AC008897.2 FASLG PSME3
AL356481.3 ABCF1 TRAPPC14 PISD LOC105372424 ACLY MIR8059 ENSG00000225870 AC021491.1 IGLVIV-65 ARHGAP1 ENSG00000250634 PITPNC1 CSGALNACT2 ACKR5 XTBD1 SCIN TRGV9 FKBP9 ARFGAP1 TNS3 ENSG00000237864 PNPLA7 MT-TF SAFB
PSMC4 ATP2A2 MST1R AC009229.1 SRP14 KPNA7 PDZD2 PDCD6 RAC1 EXO1 AC009093.4 JADE3 ATAD5 ST6GALNAC1 EBLN1 LY75 AC090617.2 HSD17B8 SEC61G ANKRD52 PDGFRL LINC02941 KCNN4 CARS2 LOC93463
ZNF784 RAD51B TAX1BP1 RARG MIR623 TAT-AS1 COL7A1 AP001043.1 FRG1HP ADCY7 MTCH1 ZNF771 DENND11 TANAR RABIF BBS2 CENPX SH2D5 CEP83-DT YIPF1 ADAM17 CALM3 AC005324.5 LINC02875 MRPL9
ENSG00000283332 FAM133B ALDH3B1 FLNC NUP43 IL1RAP ENSG00000253172 PIGH CRISPLD1 ARL6IP5 NDUFV3 ENSG00000281501 ENSG00000270149 FAM149A PLA2G15 KCTD13 TRIDDENT INCENP AC017100.1 ENSG00000231513 MAP2K5 ECHDC3 RARRES1 LOC105370061 TAF1D
WDR38 LRP8 INPP5B ADAM9 XKR4 AC244517.9 ITGB8 UBXN10-AS1 ENSG00000231544 ABI3BP DTNB ZNF276 ARHGEF17 ZDHHC4 RUNDC3A LOC124901499 DAZAP2 HLA-DOB TMEM139 LOC105372710 XIAP PARL NDUFS2 LINC02321 DMXL2
CCL16 BPGM ARRDC2 DEF8 JMJD7 ENSG00000267268 GPC1 GLYCTK LINC01271 TIMM9 MRPS34 SLC23A1 FAT3 TCF4 KDM8 EFCAB11 ZNF850-DT PLXDC1 TFPI HPCAL1 RNVU1-1 ANKRD39 ENSG00000273015 CXorf58 TTYH3
P2RY13 LINC02841 CEP76 MT-TA AP5M1 ACOT6 ENSG00000225760 ENSG00000236658 AL352984.1 INHBA MFSD8 MIR589 TERF1P7 ENSG00000279673 POC5 PYCR2 ENSG00000261635 ZNF69 RPL18 AC105271.1 MEAK7 C2CD2L KPNB1 TAFA2 NIT2
ABHD14B ABCA5 ENSG00000256377 TCF7L1 C4BPB FKBP5 PTCH1 ANKRD20A11P BTBD10 MIR5694 ZNF56P KMT2A DSCC1 ARNT2 GORASP2 ENSG00000280904 ENSG00000145391 S100A2 SLC22A23 PHLDB3 CHCHD7 AC006116.6 OLFM1 ILRUN PLTP
SNHG15 PTBP1 AC006262.3 LINC00278 ENSG00000243243 CPEB2-DT EFNA4 ZNF593 SEC11A ENSG00000259562 ATXN7L3B TPM2 AL118556.1 TPBG ENSG00000230061 CCSER2 ENSG00000229550 DAB2 PAQR4 AP003059.2 STX7 ANAPC4 PSME3IP1 MRPL42 TDRD10
RNU7-35P RIOK3 CRACR2A ENSG00000245910 CTNND1 GGA2 ZKSCAN2-DT PIK3R4 GRPEL1 DERL1 NAGK COPG1 ENSG00000242314 SERGEF TTC4 AL133551.1 PPP2R2D ATP5PB TUBA1B SH2B2 AC055811.3 AL109811.4 PORCN PRDM6 CLPSL1
ENSG00000268364 CHMP1A SLC6A6 AL035701.1 TBX1 MICOS10 TOR1B ZNF280D AC069234.1 MAPKAPK5 IRX4 AL353622.2 BATF ENSG00000268133 RAP1GAP2 ENSG00000258101 VPS37D MALL ENSG00000170919 ENSG00000271980 BEND5 TCP1 SUMO1 NUAK2 COA1
TMEM167B PTPMT1 RPSAP31 GALNT7-DT MTMR11 CDH22 ENSG00000168746 BTBD1 LRBA TTC23L TPRN TXNIP FOXS1 UVRAG FAM174C RECQL5 RN7SL26P ZNF365 BCL2L14 NKIRAS2 SRP14-DT ARHGAP36 ENSG00000264300 IL4R EPHA1-AS1
WDR64 P3H2-AS1 RNVU1-19 MTMR9 CAPN5 SHANK2 TAF1A-AS1 MIR6825 DNAJC3 TRGV11 CACNB1 CIRBP SMARCD1 CRTAM EFCAB14 RNA5SP512 TRIM39 RHOB RETREG2 GGCTP1 LOC127814295 WWP2 PPARD LOC100128770 CHRD
PRICKLE2 ENSG00000267385 VPS4B EGFLAM-AS1 LOC105375623 MIR5700 AC026471.1 MSH5-SAPCD1 CTSH TMEM222 PHACTR2 VIPAS39 SUN1 ENSG00000232022 HFM1 FRMD4B RBM12B-DT AC096586.1 ACTA2 SLC7A1 COQ7 PIP4P2 PMS2P3 IL12A TRIM5
MAPK13 AC090844.2 CHSY3 ENSG00000236617 ENSG00000265342 RPS14P6 LINC01020 ENSG00000213159 DCXR-DT SNRPB2 HSPD1 ENSG00000279815 MESD TIMCC AC074286.1 GRHL2 CHD9NB PTTG1IP GLB1 AC103952.1 SEPTIN2 PPP2R1A IQSEC3-AS3 LINC01348 HNRNPH3
DCP1A DDN CREBRF ENSG00000260861 PPFIA4 NRBP2 ENSG00000255606 STK26 ENSG00000278860 CARD14 GGH FALEC DMRT2 IL40 DENND6B ABCA11P ENSG00000203395 CSRP1 ENSG00000240535 PCYT1A ARHGEF12 DPH5 NMRK1 SETDB1 TRIM7
ANKRD35 PRSS23 ENSG00000275437 NHLRC1 ZNF460 SEC23B ENSG00000230428 SESN1 AC006026.3 PLEKHH3 CTB-30L5.1 MECP2 PPP1R16A ILK MIR1915 AC137590.2 CYP4B1 PTPN6 UCK2 CDT1 SNORD26 GDPD1 GOLGA5 SOCS4 TP73
LNP1 LMO4 CHMP5 RBM42 AC022098.2 PGM3 BCL7B ZFYVE21 ENSG00000265818 ACTR5 NDUFA11 TRIM3 MIR193BHG C1GALT1C1L TKT GDA RPL30 TRMT1L ENSG00000203761 DENND3 ZNF319 TDH-AS1 MTIF3 ENSG00000267656 RANBP3
LOC100996437 TUSC2 ENSG00000234789 AL132712.1 NOP56 CEP350 AP000692.2 DLG5 PPP1R26 ZNF781 UMODL1 ENSG00000255136 SAA1 ZNRF2 SLC15A2 TSPAN19 FBXL13 ENSG00000282996 PEX26 RASSF2 LINC01558 RNA5SP240 ZNF600 ZNF800 DUS4L
ARHGEF26-AS1 ZYG11A PIK3R1 SNX14 CDH3 AP001372.1 ATP5MC1 IQSEC1 ENSG00000279472 STING1 MIR3195 SBF2-AS1 MUC6 METTL14-DT CSNK1G2 ENSG00000270666 USP35 ENSG00000218175 AP1G2 LOC124900425 ENSG00000261242 TMEM71 ATF7-NPFF LEPROT GRAMD2B
PAXBP1-AS1 STOML1 RAB1A CCDC18 HECTD2 RNASE11 MCM2 FILIP1L BROX ZNF780A LOC101929718 RBBP8 STARD5 AL031432.3 ENSG00000248996 RFWD3 VWA1 MIR137HG P2RY8 PRKAR2B EYA1 PKNOX2 ZNF3 FRG1BP SYTL2
HDAC5 AC126773.6 ENSG00000270419 LMNB1 CXCL3 RNA5SP487 LIMK1 AP001160.2 HERPUD2-AS1 LBH FAM167B MALT1 ZNF653 KLHDC7A ENSG00000225727 LINC02453 IKZF2 ENSG00000268107 SYTL3 PPP1R14B LOC105370103 PAMR1 AP000769.2 SMC4 SPRR2C
HRH1 ARHGEF1 TNFAIP1 PTTG1 SNX2 HOOK1 HERPUD2 FAM120A GLUD1 RNF157 PSMD14-DT WDR24 AC010504.1 AC018529.1 CBLL1 ENSG00000235438 PLA2G4D CLMN SACK1B KIF20A EXTL1 HEG1 ZNF573 MAD1L1 IGHEP1
ASCC2 TOP1 LINC01553 RPL35AP TIMM29 SLC8B1 HMGB3P22 PRKCD ZCCHC10 SYNPO MAP3K13 ATP2B1 ZNF544 PLEKHM3 TMEM145 ELF5 SEMA4A DECR2 ENSG00000256594 ST8SIA6 DLX4 SALL4 ODAPH TMEM82 CHST4
LCP1 AFF1 AC080013.5 LINC01690 EIF4E ZNF213-AS1 KCNJ3 UACA MIR4531 MIR4672 MCM3 SMC3 LZIC OTUD3 RNU6ATAC SEPTIN7P13 SLC10A3 ENSG00000267166 DNAAF5 NEK9 AHCYL1 AC245014.1 ENSG00000260742 B3GNT4 ENSG00000260420
FYTTD1 ADGRG6 ENSG00000228054 CDK4 ZNF470 ENSG00000253959 TTC31 ENSG00000278144 LINC02475 BNIPL CIRBP-AS1 AC015849.2 SDR42E1 AC012557.1 ENSG00000245468 MRPS9 STRN ENSG00000271538 PLA2R1 MRPL39 COX7C HGS LOC124902062 PGBD1 RFC2
ZNF471 INO80B EPN2 PXYLP1 DYNC1I1 ALDH1B1 FAAP24 OSER1-DT MORN3 ENSG00000272980 ATP6V1B1 NR1D1 AKT1 HCG9 ENSG00000264920 MYL6B AC006159.2 AC091965.1 HMGN4 PTHLH RABGGTB HIKESHI ITGA5 ZNF442 IVD
AHSA1 ZBTB44 FAF2 ENSG00000237753 DUSP9 PPFIBP1 MON1B KCNF1 TRAM2 RPS6P1 TYW1B PHYHD1 TMEM245 LINC02331 RFPL2 SLC35D3 ADIPOQ CZIB-DT DYNC1LI1 LINC00484 ZNF230-DT LINC02950 PRKAG2 ATP6V1B2 PLXNB3
MIR4276 LINC02202 NCEH1 RTBDN DRP2 ATP8B1-AS1 LHX9 KLHL27 AC010761.6 FCHSD2 KRT42P TOM1L2 HYAL2 ZNF271P CYB5D1 ENSG00000261220 TK1 SLC67A1 SCAMP3 REXO5 CELSR1 PLA2G7 ZNF609 NEDD1 ZACN
VASN CYB561D1 UBASH3B MGST1 TM2D1 PARK7 PRCC EPHX2 UBE2K GARNL3 CPM RMDN1 NXN FXYD3 CHEK1 SNORD45C PUS3 EPHB3 ENSG00000267676 PLD3 EMD FOXM1 DOCK1 RAB27A ENSG00000280129
PRDM16 ENSG00000274934 TDH MGAT1 HLA-F MAP4K1 PRLR FAM114A2 RPS6KA3 ENSG00000279699 PDPR2P NAA50 CMTM3 SOCS3 AL158835.2 ENSG00000248861 DUSP8 SLC39A14 VAV1 U2SURP-AS1 EDRF1 TPRA1 PIK3C2G ENSG00000181135 SIK3
UBE2W MIR548AW CDKN2D FTCDNL1 EXOC3L4 MGC16275 MCFD2 MANEAL CDK5RAP2 ZNHIT6 FZD1 GUCA2A AKT3 LOC105373888 MCM8 LACTB2 PTPN23-DT ENSG00000206828 LRRK2 GPX2 ERVMER34-1 CEP57L1 AC068418.1 UBE2S AL732292.2
ENSG00000255508 ENSG00000236352 RBM19 ADAM29 CFAP298 ENSG00000226212 SFTA1P THAP10 KANSL1 YWHAB AC138207.4 NEMP2-DT ENSG00000226853 AL359880.1 LNPK SZT2 ZNF282 HDGF FUZ STC2 GJC1 ENSG00000276048 HYAL1 SMC2 LPXN
RPSA SMARCA5 PALS1 TNC RIT1 CLGN S100A13 THAP9 PUM3 RANBP2 AC091180.4 USHBP1 TRMT61A ENSG00000233008 ZBED4 MSRB1 CALCRL MIR1252 KPNA3 HELZ2 ING1 DLD MOCS2 GLP2R RNF11
AL161756.1 CYBC1 SYBU ROMO1 PPP6R1 ARHGEF4-AS1 TCEA2 ENSG00000235924 TMED4 STX1A WDR35 NCBP3 RIC1 ZBTB44-DT BMPER HMBS ZNF578 ENSG00000246323 PSMC1 NAA30 UBR7 BORA CSRNP1 CALM2 ST3GAL2
EEF1A1P25 SPRED2 LOC105375070 AC004597.1 NUP155 MAP4K5 LUC7L2 RNU7-136P STARD7 SPRR2B ENSG00000280232 GFER GARS1 ZC3H12C SLC38A10 POU2F3 AL133240.1 EHD1 WDFY1 CCNB2 ENSG00000245330 SMG1P1 MAML1 GPR107 MIR7155
LINC02633 NPFFR1 ABCA15P KRTAP3-1 CLCA2 MRPS12 CCND3 UQCC1 TSLIG3B ZNF133 CAPN8 RFX7 PXMP2 AL161640.1 HSD17B11 MED27 ENSG00000274525 AP3B1 SERINC3 RPS12 CHMP2A ZNF829 MAP1LC3B ITGB4 RNU7-54P
CCDC85C RNU6-1084P INMT-MINDY4 ZNF232-AS1 LINC00898 METTL16 STT3A CTRB1 CATSPERE SPHK1 ARRDC1 SPIN3 RDH10 ARHGEF38 ZSCAN25 ENSG00000251038 ASPSCR1 SLC12A1 AL138885.2 UNC93B1 KIN SNX4 AC004803.1 ATG101 SIAH1
RPL19P14 ENSG00000279992 EXOSC7 RHEX ENSG00000206549 ENSG00000260851 SLC25A29 RMRP THOC1 SH2D4A ZNF8-ERVK3-1 SRD5A1 TBC1D3P1-DHX40P1 CERCAM KIF23 ENSG00000185168 SIX4 CAMK2N2 WDR45 RIOX1 LYPD5 ABHD17B PPME1 ZNF652 CC2D2A
ACTR3 DLEU2 ENSG00000279040 PPP1CC DBT MINDY3 PDXP CNEP1R1 GON7 SUMF2 LINC02458 ETV5 ENSG00000259003 MPP2 MXD4 CDHR2 WIPF1 RUNDC1 SACK1A PEX11G EFHC1 MIR1225 RPS26 FOXP2 FOXO3
RBM38 ENSG00000254002 LIN7C GMFG LRP11 PRORP ATF1 RPL35P9 FAT2 MORC3 HEMK1 PHLPP1 AC096649.1 DCUN1D4 STN1 TTC32 IRF2-DT EMC1-AS1 RNASEH1 ENSG00000159247 SLC22A4 GEMIN6 MAPRE2 AL158055.1 RPGRIP1L
ENSG00000241990 TMEM131 TMEM253 TPR RNF216P1 PLEKHA5 ENSG00000269859 ADAMTS20 ACVR1 TSPAN12 SUPT16H ZNF28 PNP LRRC20 PSMD14 ENSG00000258636 CD164 SFRP4 AC123595.1 POLE RPS5 ZNF436-AS1 CRYZL2P CCDC198 NTM
LY75-CD302 RTN2 ATP6V1G1 EIF2AK1 EEF1DP1 ENSG00000197943 ZNF821 TGM2 CCDC40 USO1 AIMP2 CYP4Z1 PLXNA4 RPS8 USP28 AL021578.1 ACOT9 SNORA60 USP34 DDX31 CFB PARPBP CRIM1 NUSAP1 HHAT
DHH-AS1 COQ10B RPL39 TCIRG1 KLHL30 BMI1 DUSP14 ENSG00000232445 FNBP1L MAP2K2 UFL1 TRGV7 KIF5B ZNF668 GNAI2 RPS20P33 PHKG1 MIR3165 UIMC1 HBP1 PDSS2 MPV17L2 CCT5 SPMIP5 MDC1
AC040934.1 LY6D CEP126 STEAP2-AS1 AC022201.2 SLC66A3 PPDPF NUDT16 ENSG00000254929 ZNF608 ENSG00000235522 AC027644.3 C12orf74 AC092143.2 USP45 DNAI1 AL391421.1 PDE6B ELMOD3 CRTC1 PCDH1 ENSG00000266036 TRIM14 PLEKHG4B EXTL3-AS1
LINC02889 ZGPAT NUFIP1 LOC124901189 PLCD1 AC026458.2 PDE4D CCZ1P1 MYBBP1A DALRD3 DBNL LCN10 AC128709.1 AOPEP RNY3 RAC3 TPP2 KBTBD6-DT ELL2 DIS3 KNDC1 ABLIM1 CERS2 ENSG00000265982 ATP2B1-AS1
ENSG00000273870 CFLAR H2AC25 IDH1 LINC02709 GPBP1L1 UBE2Z PRRG4 HAX1 TBC1D2 LOC124900452 LRWD1 LAT2 TBC1D4 FPR1 ENSG00000258633 KLF6 SRRT ENSG00000269388 CEBPA-DT ZKSCAN2 SBK1 PPP6R3 RN7SL521P SMPD4BP
MAB21L3 POLR3G ANGEL1 ENSG00000232912 DOP1B ENSG00000267135 ZNF641 SEMA3E AC010422.2 ENSG00000267472 AC009309.1 CPT1C RNF138 ENSG00000266673 SLEAR ICA1L DPY19L2P3 RBMXL1 ENSG00000254554 DLG2 GSN SUPT20H LINC03125 ENSG00000274760 ICAM1
AC015813.1 GET1 NINL LINC02352 FBLIM1 LYAR ENSG00000272525 MIR6775 GTSE1 TSEN15 SDHAF1 ZNF665 ABCD3 RPGRIP1 HLA-DRB6 AC007950.2 NAGLU RBM27-POU4F3 MPLKIP NXF1 LINC01252 CYB5D2 COL5A3 TMCO1 ZMYND8
HLA-L GPRC5D KEAP1 SF3A2 MIR7976 CHD1L SLC39A2 WDR6 SLC38A12 NEK8 PAIP2B GCGR PARVB NPRL2 HMCN1 AC245052.1 TMEM210 TSFM ENSG00000280890 ST6GALNAC2 SOD1 LLGL2 BMP4 CA1 FRA10AC1
AL031668.1 CLP1 ZNF793-AS1 MDN1 KMT2E PIGQ DUSP2 LOC100419293 MCU AC064805.1 ASB9 AC005332.4 FGFRL1 COMMD1 FXYD5 ENSG00000224535 NDUFA1 ENSG00000272734 SNHG29 STUB1-DT SULT1C4 NFIB-AS1 COMMD7 ESRRA AL122034.1
AL161772.1 PSMA5 KPNA2 FAM20B ZBTB7B COL4A3 MRPL48 C11orf65 RBL1 AC011815.1 PIGF PPP5C MYRIP SNCB ZNF233 TMEM175 ENSG00000267280 CENPH SYNE2 TAP1 AL590666.3 CHIA DPYD PDCD2L ZDHHC17
ASNS SDHAF3 PCNX4-DT ENSG00000263370 SH3YL1 ENSG00000133961 FAM167A-AS1 TELO2 MLKL RPS29P20 DNAAF19 SNRPF MXRA8 MYO5C ALPK2 ENSG00000227702 ENSG00000277013 ENSG00000248993 NFATC2IP TXNDC5 SHKBP1 ENSG00000230385 POC1A NIP7 RAB3B
RETREG3 GAA SCN5A CDC42BPG MAPK9 MIR320A AC106791.2 RN7SL353P ENSG00000269139 AC009487.1 XYLB BDH1 KLHL4 GLUL PIDD1 ADGRL1 RAPGEF3 R3HCC1 ENSG00000230295 ARGLU1 ENSG00000226954 ZBTB18 LOC105377366 LINC02282 PEX2
ENSG00000279329 EVPLL LINC01634 AC012370.1 ZNF34 TXNDC15 KAT6A PSMC5 PPP1R11 ROCK2 ZG16B ZNF783 RPL36 DZIP1L DNAH12 ENSG00000251418 SYNE1 KLHL26 PSD NANOS3 CBX3 FANCM TGIF2 TBC1D10C SSB
AP005432.1 AC022007.1 ENSG00000228522 ANKRD28 DLST CAPN13 ENSG00000283156 ENSG00000240875 ACVR2B-AS1 ENSG00000250599 CDK20 KCNJ2-AS1 TMEM43 CTSD ENSG00000246889 EIF2AK3-DT ENSG00000253330 CARD19 HDAC6 TASOR2 THOP1 AFG2A CAVIN2 PRECSIT NECTIN2
MGLL GAS2L3 KATNAL1 ENSG00000280367 NBEAL2 SRSF1 ENSG00000283495 ADGRF1 KCTD7 GNAL AFAP1L2 RGS4 MRPL34 CDIPT ERCC5 AC091962.1 MID1IP1 CDC42EP2 LINC01623 NDUFC2-KCTD14 AP1B1 ARL13B AP004609.3 MIR5684 HNRNPF
DGKI CLPP AC004706.1 AAMP LOC107986277 AC027277.2 PART1 WHRN STAM AHI1-DT RASGRF1 PPP1CA ERAP1 DPY30 KCNK15 ENSG00000256725 CLIC3 IDH2 TMEM68 DLX2-DT SS18L2 LRRC37A3 TOMM22 CDKN2C ERVFRD-1
IMP3 ENSG00000259784 IER2 RNU11 ZNF747 NAA50P2 FBLN1 ENSG00000278655 EIF1AX STEAP4 COG3 TMEM267 ANKRD17 LINC00901 PGCKA1 PLCXD1 UMAD1 ENTPD8 ZNF792 ENSG00000280893 EFEMP2 RPL26L1 LARS2 TARID CPSF1
MDFI AC008641.1 SHTN1 RBBP5 DNAJC16 ENPP1 IMMT PRAMEF31P ITGB1-DT FAM111A KRT16 TMEM198 HEMK2 DYNC2H1 LOC100505942 CEP44 HNRNPD RNF10 FRRS1 ATG12 H3C12 EIF4E1B AP006621.1 RN7SL519P MRAS
ANKRD44 SUZ12 PUM2 EHBP1-AS1 DNAH2 ENSG00000260657 CCDC81 OR7E14P PMS2P4 ISCU ZNF44 PIP5KL1 EXOSC10 GTF2E2 LARP1 PI16 HS6ST3 DVL2 RRAGD TADA3 CDHR3 KRTAP27-1 POLR3D SELENOT ENSG00000255507
LOC105371773 SULT2B1 NSD2 MEIS2 CACUL1 TMEM106B CALHM6 ENSG00000236603 ENSG00000279430 LY6G5C IGFBP4 ENSG00000277324 FUS SLC20A1 ADHFE1 GOLGA2P5 LINC01549 PURG AC008438.2 ELK3 WDFY2 ENSG00000226659 NAB2 CAPG LNX2
CLASP1 AC011455.1 CCDC51 CLMB CYC1 NIPA2 FRK PNRC2 ENSG00000249942 DKK2 ENSG00000233868 VWC2L IL36G AC022916.1 FEZF1-AS1 PLAT CA5B IGSF11 AL355310.1 PHLDA3 ERLEC1 AC242426.3 B3GAT3 NLN ENSG00000271991
ASB8 MRPL11 MRPS7 PDZPH1P SENP5 P3H2 BTBD3-AS1 MED14 TP53INP1 UBOX5 FCGR3B FASN SWAP70 ENSG00000251680 JTB PON2 ENSG00000229625 QTMAN ZFP36L2 PLLP ENSG00000268510 BZW1 WNT10A RNU6-228P ZNF20
NIM1K ENSG00000259826 DPF2 IRF2 NFKBIE HOXB-AS1 ENSG00000234590 SNAP25-AS1 ENSG00000225511 BTF3L4 TMSB4XP4 TUT4 KIFC3 RNF121 STXBP5L FGF13 MRPS18A TBCD SPMIP3 AC061961.1 PSENEN CEMP1 PCLAF AGK-DT RNU6-1309P
ENSG00000270316 ENSG00000225979 TRIL TMEM120A DHX40 MIR200C ANKRD36 NTNG2 HMOX1 FAM3D ENSG00000258271 EXOSC6 AP002892.2 HSPA5-DT AC051649.1 LINC01140 DXO B9D1 TNRC6C TMUB2 TPM4 HYKK BLZF1 AMPD2 RWDD1
TMEM39A NDUFAF4 RBM15B UFD1-AS1 CYP24A1 OGA DNAJC4 CC2D2B LINC01229 ACTN1-DT PDXDC1 CITED4 CPSF4 ENSG00000258531 AC016700.3 MNAT1 LOC283299 LINC01278 ENSG00000257355 FPGS PRTG INVS ENSG00000230530 ENSG00000236333 TMPO
CYP2R1 CCDC88C XPNPEP1 FZD5 TTC8 ACBD7 AIRIM AUP1 CDC16 YTHDC1 OSBPL1A SNORA28 SLC35B4 PHF19 MYEOV MIR5189 SLC12A2-DT OSTC DYNLL1P6 AC009065.5 ENSG00000279164 FKBP8 ENSG00000188850 GBP4 RPS6KA1
ENSG00000230521 MGME1 RPL13AP20 MYEF2 PLA2G4E AP1S2 ZNF280C CDC27 SNX19 LINC03014 RPS6KA2 PEDS1 UNKL-AS1 CLDN1 TSPAN31 NT5C LINC01812 MIR203A EYA2 PCGF2 ENSG00000280152 CLCN3 NSMCE1-DT RAPH1 TMCC1-DT
CACFD1 AL356859.1 ENSG00000255318 NOG ENSG00000170647 CCL28 MPPED2 ELAC2 ENSG00000256073 LNCTAM34A LINC02346 KCMF1 ZCRB1 TMCC3 CCDC134 TFG SLC46A1 ATXN2L ITPR2 PPM1L MKRN1 LMTK3 GRB14 DDI2 ENSG00000238164
ENSG00000242411 RBM47 ENSG00000258737 NUDT3 EIF1 PPA2 CLN8-AS1 RN7SL1 ARMCX6 KMT2D SPATA2L TBC1D8B TSKU RIBC1 C4orf54 RPS27 SORD2P GNPNAT1 LINC00640 EIF3EP3 AC124069.1 BACE1 RCL1 ENSG00000258728 EPB42
SPRR1B ENSG00000255666 TRIP11 RAB7A RUNDC3B PDE3B COL1A1 USF3 MRPL40 SYT17 SMIM5 SLC52A2 NR3C2 LINC01117 PCM1 PRR5-ARHGAP8 ENSG00000234535 ANAPC2 LOC105371062 SYNJ2BP TRIM13 LOC107986951 ITPKC IFT70A ZHX1-C8orf76
MAP3K11 LRRC75B TMEM51 AP000936.1 SPRYD4 AC008676.1 SNORA17B LIPA MBD4 AP003068.3 NOC4L SURF4 LOXL2 PPARGC1B AC018558.2 ATG7 EGILA TRAF3IP3 PHF3 SUSD1 CDKL2 RNU1-148P PLEKHJ1 HK1 TBC1D15
PLSCR3 RASL11A HADHA INPP1 ADGRG7 ENDOD1 ZNF107 CELF1 NFKBID RN7SL635P PRDX6 NUDT16L2P TTC38 CRIPT SNAPC3 TFAP2A MRPS31P5 USF1 SSR1 RRS1 KDM5C JPH3 USP22 EPG5 ZNF606-AS1
RN7SL657P ENSG00000225675 MIAT KYAT3 MIR550B1 ENSG00000225975 SURF1 UPK3B DANCR MBTPS1 STEAP3 LINC01446 KDM5A ENSG00000229559 PXK HM13-AS1 CNTLN MSMP AP000763.4 PIGP SNX17 RNF103-CHMP3 ENSG00000234967 AL451042.1 ENSG00000258881
LINC01555 IL1RN SNORA74D AC104662.2 PRDM1 ATP8B4 LINC03235 AC233992.3 ZNF468 CACNA1A MTA3 UBXN1 ASB1 PITPNA ICAM3 ZDHHC1 RPL21P40 GOT2 SFMBT1 RPS27L SMAD1 SLC25A43 ENSG00000266824 H4C16 BET1L
FKTN SIRT6 MCOLN2 RHBDD3 EEF1E1 BRK1 WDR72 SLC25A48-AS1 C1QTNF9 WDR47 MCM5 ADGRV1 DDHD1 PDGFRB ANTXR2 AC118755.2 ENOX2 FYN HSD3B7 PRSS21 PIAS1 RSL1D1 ABHD3 ANKRD16 KLHL24
CYP51A1-AS1 GALNT16 SGTB TRIM59 ANXA11 RNLS TH FSIP2 DCBLD2 DIP2A SLC27A4 TMEM109 CEP164 TMEM25 MPZL1 HIGD1A TCF4-AS1 ZNF174 NAT10 ENSG00000283234 ARHGDIB TARBP2 MYRF DDX55 AP001180.2
CNTROB LYPD4 KLHDC10 SMYD3 ENSG00000271581 SPIRE1 CAMKMT JRK LIFR ZNF805 AC008406.3 ENSG00000258384 C2 XKRX NOL4L SPAG9 AC022211.3 ZNF329 LOC101928335 RPS20P17 PYGO2 ENSG00000272679 SCLY MIR4281 ZNF623
SFTA2 EML6 SLC19A2 RGS20 RPL7P3 HSD17B14 LUC7L GOLGA1 ENSG00000260992 DNMT3A ENSG00000234350 PLAUR RN7SL180P MIR4470 SDCCAG8 NAB1 RAP2CP1 HNRNPL DNASE1L3 ENSG00000255639 AC135371.1 DIAPH3 RIOK2 ENSG00000280326 CORO2A
SNAP23 TMC7 METRNL MOSPD1 COL26A1 SAXO2 HEY1 AC012615.5 CIB1 LHPP LINC01978 FAABTP NIT1 RAB3C MIR4513 ENSG00000283224 CHRM5 RELA FAM111A-DT TBX6 FXR1 AC005759.1 IQGAP3 PSMC3 IP6K1
WRAP53 SNX22 ASAP3 APBB1 COA5 ENSG00000271631 KLF11 KRT4 ENSG00000236347 CLK2 JADE1 DDX21 ENSG00000229447 TEKT4 COX19 ERH AC006449.2 CHI3L2 P2RY2 CNIH4 ATP6V0E1P4 ENSG00000230866 TMEM237 ENSG00000176124 ZNF280A
ERMARD LOC124900883 CSGALNACT1 KHSRP PRPF31 PRG3 RPS5P5 CXCR1 ENSG00000238266 VAMP8 MCUR1 GNGT1 SLC19A1 LINGO1 AC245014.3 MELTF ENSG00000228909 ALDH3A1 PDK3 SNHG4 ETV6 AC139149.1 NACA3P MRTFB AL807740.1
JDP2 CLCNKB ENSG00000259467 MIR550B2 CCDC150 CCDC138 STK38L METTL5 CENPS MAP2K6 CALM1 MAT2A RFC5 CXADR UNC13D CREBZF SLC29A3 C8orf48 MAPDA ENSG00000258186 AXIN2 PACSIN1 ENSG00000235415 AC009487.3 SNORD48
STIMATE-MUSTN1 SYK P4HA2 NTN4 ENSG00000253477 ZNF155 ENSG00000261884 AC131212.1 ENSG00000279591 UBXN2A ENSG00000228098 EDARADD SHFL ABHD5 LOC100420127 ENSG00000146147 ENSG00000238123 AL139412.1 GRHPR TGFB3 ENSG00000256083 ARL6 EIF5B CUEDC1 PCP4
KRT5 LINC03143 ENSG00000283251 MT-TI TAOK1 MAP3K4 ENSG00000281808 ENSG00000259155 CHD1 SNX1 CRNKL1 CYBRD1 ENSG00000244879 PPIP5K2 PGLS-DT RPL26P19 MRNIP MFSD11 ENSG00000275693 RBM23 LINC01933 AC005288.1 ATP6V1G2-DDX39B BX539320.1 PFKFB3
G6PD ENSG00000242759 A1BG-AS1 CISD1 MTND6P18 SLC9A2 AKT2 TNK2 ETV3 ENSG00000063587 PRAME-AS ENSG00000267318 CHCT1 ENSG00000269019 SOX14 ENSG00000282836 FAXDC2 ZRANB2-DT AC254633.1 TMEM41A TRBV13 FMC1 LGALS1 RAET1L GIN1
UBE2T USP21 TBC1D17 SLC4A5 NT5E ABHD14A WDFY3-AS2 SLC26A5 ENSG00000225813 PLEKHN1 ZNF232 AJ009632.2 GNG12-AS1 SMPD4 LOC105369147 ARAP1 CBR4 PDE11A MIR5087 GTF3C5 CERT1 AGBL5 LINC00632 KIF25 TIMM10
TTLL12 SSX2IP ROGDI FN3KRP LEO1 OIP5 SERTAD3-AS1 LINC00607 MAP2K5-DT ZNF354B GNG4 PARP4P3 UPF3A ZNF426-DT PSMF1 DPM2 PPP1R14A ENSG00000267750 ABHD10 SCAMP1 LINC01444 MPG GDI2 SNHG8 CABP1
AC015802.5 AC005632.3 ENSG00000267312 SLA RNY1P16 GCNT2P1 TMPRSS7 PRR16 ENSG00000227379 RPS16P2 AC020891.1 VPS13B TMEM121B RNU5A-1 EIF5A RPS14 FGF20 TSPAN14 PAFAH1B3 SMDT1 ZNF517 ENSG00000217801 TIMM8B RNU5E-1 AL160411.1
EIF1AD ENSG00000239523 MBNL1 ENSG00000260990 AC087190.1 FMO5 CDK5R1 ZNF284 H2AC9P ZNF680 ARRDC1-AS1 RPL32P30 ENSG00000239556 ENSG00000256825 SERPINA1 CUL7 PEAK1 ENSG00000232994 CEP19 AL109945.1 ENSG00000280717 KLHL5 SAP30 ENSG00000223725 PNKP
AIF1L TLE2 CDIPTOSP FAM107A CYP4Z2P ANKEF1 XPC LRRC8D HYLS1 INHA TP73-AS2 MOSMO CIAO3 DLX3 LOC105370185 MEF2C TM9SF1 LETMD1 FGF14-IT1 BTBD6 ENSG00000248517 INTS15 PPP2R2C ZNF530 WDR5
SSC4D CLN6 DBN1 ENSG00000254678 CASP3 OSBPL3 UXT DNM2 NDUFV2-AS1 ST6GALNAC4 MAP3K14 LINC00592 ENSG00000241411 RPL12 ACAD11 MIR3120 MAGT1 AKT1S1 CFAP95 SPTLC2 RN7SL105P AEN BLOC1S5-TXNDC5 EIF2A LOC100533634
DYRK1B KCTD8 ENSG00000137843 LMO7 AKAP7 CT83 SHH ENSG00000248652 RC3H1-DT PCDHAC2 SENP2 ENSG00000197099 PRKN LCT-AS1 ZBTB41 RNU6-1093P PRSS12 MIR3181 ENSG00000279372 SYS1 TMEM141 ENSG00000250494 HMCES ENSG00000255145 IPO4
STT3A-AS1 LINC02863 MIR4259 PARAIL AC017104.1 PHF21B ENSG00000256176 TMEM182 MPHOSPH9 EZH1 TEX2 PHF20L1 ENSG00000217372 LOC105376805 RAB32 YIPF5 CFAP65-AS1 PPFIA1 ARHGEF3-AS1 POLD4 AC008280.3 ENSG00000277142 CCT8 EEIG1 LRRC56
GOLGA7B TIMM23B LMBR1 ENSG00000214867 PAEP ENSG00000223813 ARMC9 PPP1R27 ANK3 ATG5 ENSG00000255088 SP4 SAMD12 P3H4 SNF8 HSPA9 ENSG00000281566 ADAT1 AC008805.2 ITGB3BP TM4SF4 WDFY3 TAX1BP1-AS1 GTF2H4 MRPL36
PALD1 UBE2E2 LINC02112 MIR7-3 PDPK1 FOXO4 ENSG00000267121 PRR3 ENSG00000269303 ENSG00000254562 ZNF695 TMLHE ENSG00000230630 ENSG00000257021 AARSD1 CES3 AL355803.1 NARF-AS2 SLC60A2-DT EOGT SKP2 DNAJB5 RTN4R FAAP20 ZCWPW2
POLD2 LSM2 DIPK1A INTS14 FIRRE HYOU1 PTDSS1 STT3B LINC02410 SLK CEP55 PAXIP1-DT ENSG00000225264 ANKS3 APLP2 TTC23L-AS1 TEKT3 MAK MARK3 PTP4A2 IMMP2L ADH5 ADM AP001178.1 SNX27
NDUFA7 ATRN DHX9 IFT140 EML1
